muscular dystrophy-dystroglycanopathy type C12
Danio rerio, Alliance of Genome Resources disease annotations

A muscular dystrophy-dystroglycanopathy characterized by limb-girdle congenital muscular dystrophy and cognitive impairment that has material basis in homozygous or compound heterozygous mutation in the POMK gene on chromosome 8p11.21.

Identifier: DOID:0112381
Synonyms: LGMD due to POMK deficiency; Limb-girdle muscular dystrophy due to POMK deficiency; MDDGC12; MUSCULAR DYSTROPHY-DYSTROGLYCANOPATHY (LIMB-GIRDLE), TYPE C, 12; MUSCULAR DYSTROPHY-DYSTROGLYCANOPATHY, LIMB-GIRDLE, POMK-RELATED
Parent terms: is a autosomal recessive limb-girdle muscular dystrophy; is a muscular dystrophy-dystroglycanopathy
Evidence codes: IEA electronic annotation

Associated genes (1):
- pomk (protein O-mannose kinase): implicated via orthology, IEA based on POMK (Hsa)
